# larval RP2 motor neuron

Organism: Drosophila melanogaster
Source: FlyBase phenotype annotations (phenotypic class, or the anatomical structure affected)

Motor neuron that innervates a range of dorsal muscles via type Is boutons (Hoang and Chiba, 2001; Landgraf et al., 2003; Kim et al., 2009). It fasciculates with the intersegmental nerve, but unusually, innervates muscles in the same segment as its cell body (Landgraf et al., 1997, Landgraf et al., 2003). Its large soma is located at the extreme dorsal surface of the CNS above the junction of the anterior commissure and the longitudinal connective (Schmid et al., 1999). It expresses even-skipped (Manning et al., 2012). It is the first-born progeny of neuroblast NB4-2 and is found in thoracic and abdominal (A1-A9), but not gnathal, segments (Birkholz et al., 2013; Rickert et al., 2018).

Genes whose perturbation gives this phenotype (67):
- Abl (Abl tyrosine kinase): Abl<2> (embryonic stage, germline clone, maternal effect) PMID:21726548; Abl<2> PMID:23720041; Abl<2> (embryonic stage) PMID:21726548
- Ace (Acetylcholine esterase): Ace<j50> PMID:14507965
- Adf1 (Adh transcription factor 1): Adf1<nal> PMID:23864680
- ago (archipelago): ago<3> (ectopic) PMID:14973280; ago<1> (ectopic) PMID:14973280
- Alh (Alhambra): Alh<k44324> PMID:11165485
- arm (armadillo): arm<4> PMID:9635189; arm<8> PMID:9635189
- Atg7 (Autophagy-related 7): Atg7<d77> (larval stage) PMID:31428609
- brat (brain tumor): brat<2L-150-11> (maternal effect) PMID:16564014
- Ca-alpha1D (Ca[2+]-channel protein alpha[[1]] subunit D): Ca-α1D<AR66> (larval stage) PMID:33168737
- Cdk1 (Cyclin-dependent kinase 1): Cdk1<E51Q> (ectopic) PMID:11234018
- ChAT (Choline acetyltransferase): ChAT<ts2> (heat sensitive) PMID:11222642
- comm (commissureless): comm<5> PMID:10769225
- CycE (Cyclin E): CycE<hs.II> (ectopic) PMID:14973280
- D (Dichaete): D<87> PMID:11874912; D<r72> PMID:12183374; D<r72> (increased number) PMID:12183374
- Delta (delta): Delta<9P> (somatic clone) PMID:19782677; Delta<3> PMID:9550718; Delta<M2> (ectopic, germline clone) PMID:10545245; 1 more
- dnc (dunce): Pde4<dnc-1> PMID:14507965; Pde4<dnc-2> PMID:14507965
- Dr (Drop): Dr<unspecified> PMID:9272951; Dr<ltt-2-x> PMID:9043082; Dr<ltt-4-E> PMID:9043082; 4 more
- Eaat1 (Excitatory amino acid transporter 1): Eaat1<SM2> PMID:20980602
- Egfr (Epidermal growth factor receptor): Egfr<f2> PMID:9693134; Egfr<03033> PMID:9693134; Egfr<f1> PMID:9716528; 2 more
- eve (even skipped): eve<ΔRP2A> PMID:16540509; eve<ΔRP2A> PMID:24560702; eve<3> PMID:24560702; 1 more
- ex (expanded): ex<1> (embryonic stage) PMID:26592338
- ft (fat): ft<G-rv> (embryonic stage) PMID:26592338
- fz (frizzled): fz<23> PMID:9875856; fz<30> PMID:9875856; fz<1> PMID:9875856
- Galphai (G protein alpha subunit i): Gαi<P8> PMID:12925708
- gsb (gooseberry): gsb<unspecified> (ectopic) PMID:10631185; gsb<IIX62> PMID:8026326; gsb<01155> PMID:9247329; 3 more
- gsb-n (gooseberry-neuro): gsb-n<hs.PZ> PMID:8026326; gsb-n<hs.P> PMID:7906390
- hb (hunchback): hb<12> PMID:11861485
- Hem (HEM-protein): Hem<C3-20> (embryonic stage) PMID:21726548; Hem<J4-48> (embryonic stage) PMID:21726548
- hkb (huckebein): hkb<hs.PB> PMID:7576648
- ind (intermediate neuroblasts defective): ind<16.2> PMID:9832510; ind<RR108> PMID:11874912
- insc (inscuteable): insc<A2-A3.hs.Tag:FLAG> PMID:10212148; insc<A2-A4.hs.Tag:FLAG> PMID:10212148; insc<NLS.hs.Tag:FLAG> PMID:10212148; 4 more
- jumu (jumeau): jumu<L40> (ectopic) PMID:10887088; jumu<L70> (ectopic) PMID:10887088; jumu<06439> (ectopic) PMID:10887088
- jus (julius seizure): jus<iso7.8> PMID:21451059
- kay (kayak): kay<EY08232> PMID:18548486; kay<2> PMID:18548486
- klu (klumpfuss): klu<212lR51C> PMID:9192868; klu<hs.PY> PMID:9192868; klu<unspecified> PMID:9043082; 1 more
- kuz (kuzbanian): kuz<k01405> (ectopic, somatic clone) PMID:19782677
- mam (mastermind): mam<1> (ectopic) PMID:15082547; mam<9> (ectopic) PMID:15082547; mam<44> (ectopic) PMID:15082547; 1 more
- mats (mob as tumor suppressor): mats<e03077> (embryonic stage) PMID:26592338
- mid (midline): mid<1> (ectopic) PMID:19088087; mid<los1> (ectopic) PMID:19088087; mid<2> (ectopic) PMID:19088087
- N (Notch): N<unspecified> (ectopic) PMID:10545245; N<int.hs> PMID:10331986; N<55e11> (ectopic, germline clone) PMID:10545245; 3 more
- nub (nubbin): nub<hs.P> PMID:7623801; nub<E37> PMID:7758947
- numb (numb): numb<796> (embryonic stage) PMID:21726548; numb<796> PMID:10331986; numb<2> PMID:9550718; 13 more
- orb2 (orb2): orb2<c06090> (embryonic stage) PMID:21900268; orb2<e01925> (embryonic stage) PMID:21900268
- pdm2 (POU domain protein 2): pdm2<hs.P> (ectopic) PMID:14973280; pdm2<Δmiti.hs> (heat sensitive) PMID:8050358; pdm2<Δmiti.Hsp83> PMID:8050358; 4 more
- pins (partner of inscuteable): pins<P89> PMID:10693757; pins<P62> PMID:10693757; pins<P89> (ectopic) PMID:10693757; 2 more
- Ppt1 (Palmitoyl-protein thioesterase 1): Ppt1<A179T> (embryonic stage 16) PMID:21203506; Ppt1<A179T> (embryonic stage 12, increased number) PMID:21203506; Ppt1<S77F> (embryonic stage 15) PMID:21203506; 7 more
- prd (paired): prd<hs.PL> PMID:7906390
- pros (prospero): pros<17> PMID:14973280; pros<17> PMID:16564014
- ptc (patched): ptc<9> PMID:9165116; ptc<9> PMID:9247329
- pum (pumilio): pum<bem> PMID:15470135
- pygo (pygopus): pygo<unspecified> PMID:12015286
- rho (rhomboid): rho<6> PMID:9716528
- robo1 (roundabout 1): robo1<4> PMID:10769225; robo1<4> (ectopic) PMID:11688564; robo1<2> PMID:10479692
- RyR (Ryanodine receptor): RyR<Q3878X> (larval stage) PMID:23254148; RyR<E4340K> (larval stage) PMID:23254148
- sav (salvador): sav<3> (embryonic stage) PMID:26592338
- SCAR (SCAR): SCAR<Δ37> (embryonic stage) PMID:21726548; SCAR<k13811> (embryonic stage, germline clone) PMID:21726548
- sim (single-minded): sim<8> (ectopic) PMID:11688564; sim<unspecified> (ectopic) PMID:11688564; sim<9> (ectopic) PMID:11688564; 1 more
- sli (slit): sli<GA20> PMID:11688564; sli<unspecified> (ectopic) PMID:11688564; sli<GA20> (ectopic) PMID:11688564; 2 more
- slp1 (sloppy paired 1): slp1<hs.PC> (ectopic) PMID:10631185
- slp2 (sloppy paired 2): slp2<hs.PC> (ectopic) PMID:10631185
- SoxN (SoxNeuro): SoxN<U6-35> PMID:12183374; SoxN<GA1192> PMID:12183372
- spdo (sanpodo): spdo<G104> PMID:12919675; spdo<G104> PMID:9550718
- Stacl (Stac-like): Stacl<ΔSH3.1> (larval stage) PMID:33168737
- Su(H) (Suppressor of Hairless): Su(H)<8> (ectopic, germline clone) PMID:10545245
- vnd (ventral nervous system defective): vnd<6> PMID:9832511; vnd<D38> PMID:9832512
- wg (wingless): wg<l-17> PMID:16226242; wg<l-17> PMID:19088087; wg<l-17> PMID:9247329; 6 more
- wts (warts): wts<x1> (embryonic stage, maternal effect) PMID:26592338

Identifier: FBbt:00001453
Synonyms: larval dCE neuron; larval dorsal common exciter; larval MNISN-Is neuron; RP2 neuron
Parent terms: is a RP neuron; is a type Is motor neuron; is a NB4-2 lineage primary neuron; is a larval internal muscle motor neuron
Child terms with annotated genes: larval A1-7-innervating RP2 motor neuron (1)
